Gene list: JUN
Organism: Homo sapiens
Source: Harmonizome dataset Hub Proteins Protein-Protein Interactions
Set type: hub protein
Association: protein-hub protein associations from aggregated protein-protein interaction data
Measurement: association by data aggregation
jun proto-oncogene. This gene is the putative transforming gene of avian sarcoma virus 17. It encodes a protein which is highly similar to the viral protein, and which interacts directly with specific target DNA sequences to regulate gene expression. This gene is intronless and is mapped to 1p32-p31, a chromosomal region involved in both translocations and deletions in human malignancies. [provided by RefSeq, Jul 2008] (NCBI Entrez Gene Database, 3725)
Link: http://www.ncbi.nlm.nih.gov/gene/3725

Genes (203):
NFKB1, UBB, MAPK1, EDF1, MAPK15, NCOR2, SKI, CREB3, AR, COPS5, SUMO2, DACH1, TRIP4, TCF4, HCFC1, TBP, TOP2A, SMARCD1, MYOD1, ESR1, VDR, SMAD4, JDP2, TCL1A, PIAS2,
NR3C1, PRKDC, MDM2, SPIB, HSPA8, PAK2, HHEX, STAT1, TSC22D3, MAPK3, SENP2, BBS7, TPM2, RPL18A, NFATC2, SARS1, RELA, SUMO4, SIRT1, MAPK9, CSNK2A1, SUMO1, KMT2C, TAF4, MTOR,
CHL1, ETS2, TUBB, CREB5, MYBBP1A, SMARCA2, SMARCB1, RUNX2, BATF, GSK3B, ASCC1, RUNX1, BCL6, MAPRE3, CITED1, HOXD12, HDAC1, VAV1, FOSB, MAZ, CDK3, BRCA1, HOXA9, SOX10, TOP1,
UBE2I, ATM, SMARCD3, STAT6, GOPC, CSNK2A2, GTF2F2, PPP4C, ERG, SP1, NRIP1, HOOK2, MAPK11, GTF2F1, POU1F1, HDAC9, GTF2B, TCF20, HSP90AA1, FOSL1, TGIF1, CBFB, EGR1, SMAD3, UTRN,
BCL3, HMGA1, APLP2, SNAPC5, NCOA1, MAPK10, NTRK3, HDAC3, PRRC2A, FBXW7, STRN4, EPHB4, HERC1, PLK3, MAFB, NELFB, GATA2, SLC4A8, ATF4, GAD1, PRKD1, ETS1, ASCC3, FOSL2, STAT4,
RPS6KA2, ASCC2, PPP3CB, DHX9, RBM39, SOX8, EP300, HIF1A, ATF1, ITCH, MAPK14, DDIT3, PHOX2A, NACA, GDNF, ETV5, ELOF1, HNRNPM, TPM1, NEFM, NFE2L2, SPI1, CTNNB1, GTF2E2, USP9X,
MACF1, MAPK8, IKBKG, EN1, SUMO3, JUNB, PML, SMAD2, CDKN1A, ATF2, NCOA3, COP1, CREBBP, AGER, FOS, MAF, NFE2L1, PACS1, ELF3, SS18, STAT3, HOXC8, ATF3, NCOA6, JUN,
TDG, CDK2, CEBPA, PIN1, NCOA2, SNRK, APP, GSK3A, NR5A1, VRK1, ARRB1, TAF1, CSK, IRAK1, FHL2, NFYA, UBC, ABL1, PIAS1, MAPKAPK5, CREB1, MOK, RB1, MUC1, DDX21,
JUND, KAT7, TUBA1A
